Organism: Drosophila melanogaster
Source: FlyBase gene groups

Branched-chain alpha-ketoacid dehydrogenase complex (BCKDC) (4):
- BckdhA (Branched chain keto acid dehydrogenase E1 subunit alpha)
- BckdhB (Branched chain keto acid dehydrogenase E1 subunit beta)
- Dbct (Dihydrolipoamide branched chain transacylase E2)
- Dld

Oxoadipate dehydrogenase complex (OADHC) (3):
Dld, CG5214, CG1544

Oxoglutarate dehydrogenase complex variants (OGDH-CV) (4):
Ogdh, CG5214, Dld, CG33791

Pyruvate dehydrogenase complex variants (PDC-V) (8):
- CG7024 (uncharacterized protein)
- muc (midline uncoordinated)
- Pdha (Pyruvate dehydrogenase E1 alpha subunit)
- Dld
- Pdk (Pyruvate dehydrogenase kinase)
- Pdp (Pyruvate dehydrogenase phosphatase)
- CG3626 (uncharacterized protein)
- Pdhb (Pyruvate dehydrogenase E1 beta subunit)

Gene group: Mitochondrial alpha-ketoacid dehydrogenase complexes (MKDC)
Identifier: FBgg0001924
Child terms with annotated genes: Branched-chain alpha-ketoacid dehydrogenase complex (BCKDC) (4); Oxoadipate dehydrogenase complex (OADHC) (3); Oxoglutarate dehydrogenase complex variants (OGDH-CV) (4); Pyruvate dehydrogenase complex variants (PDC-V) (8)
